Organism: Saccharomyces cerevisiae S288C
Source: Gene Ontology annotations
Aspect: cellular component
Evidence codes: IBA biological aspect of ancestor; IDA direct assay; IEA electronic annotation; IPI physical interaction

Genes annotated directly (4):
- MRE11 (MRX complex nuclease subunit): part of, IDA PMID:27746018; IPI PMID:27746018; IPI with XRS2, RAD50 PMID:9845372; IEA; 1 more
- RAD50 (MRX complex DNA-binding subunit): part of, IPI PMID:27746018; IPI with XRS2, MRE11 PMID:9845372; IEA; IBA
- SAE2 (ssDNA endodeoxyribonuclease SAE2): part of, IDA PMID:25231868
- XRS2 (Xrs2p): part of, IPI PMID:27746018; IPI with MRE11, RAD50 PMID:9845372

GO term: Mre11 complex
Trimeric protein complex that possesses endonuclease activity; involved in meiotic recombination, DNA repair and checkpoint signaling. In Saccharomyces cerevisiae, the complex comprises Mre11p, Rad50p, and Xrs2p; complexes identified in other species generally contain proteins orthologous to the Saccharomyces cerevisiae proteins.
Identifier: GO:0030870
Synonyms: MRN complex; MRX complex; Rad50 complex; RAD50-MRE11-NBN complex; Rad50-Rad32-Nbs1 complex; RMX complex
Parent terms: is a nuclear protein-containing complex
